Peptidase family A22
Homo sapiens, HGNC gene groups

References: PMID:20482315.

Identifier: HGNC group 2099
Child terms with annotated genes: Presenilin family (PSEN) (2); Signal peptide peptidase like family (SPPL) (5)

Presenilin family (PSEN) (2):
- PSEN1 (presenilin 1)
- PSEN2 (presenilin 2)

Signal peptide peptidase like family (SPPL) (5):
- HM13 (histocompatibility minor 13)
- SPPL2A (signal peptide peptidase like 2A)
- SPPL2B (signal peptide peptidase like 2B)
- SPPL2C (signal peptide peptidase like 2C)
- SPPL3 (signal peptide peptidase like 3)
